Organism: Rattus norvegicus
Source: Gene Ontology annotations
Aspect: molecular function
Evidence codes: IDA direct assay; IEA electronic annotation; IMP mutant phenotype; ISO sequence orthology; ISS sequence or structural similarity

Genes annotated directly (6):
- Sirt2 (sirtuin 2): enables, ISS; ISO
- Hdac1l: enables, IEA
- Hdac6: enables, IMP PMID:31068376; ISS; ISO
- Hdac5: enables, IEA; ISO
- Sirt6 (sirtuin 6): enables, IDA PMID:22335191
- Hdac10: enables, ISS; ISO

Genes annotated directly: enables, ISO (5):
Hdac2, Hdac4, Hdac9, Sirt1, Sirt3

Genes annotated directly: enables, ISS; IEA; ISO (4):
Hdac8, Hdac1, Hdac3, Hdac7

Shown not to apply (1):
- Hdac10 : enables, ISS; ISO

Further genes annotated to more specific terms (8):
- Atxn3 (ataxin 3)
- Hdac11
- Mier1 (MIER1 transcriptional regulator)
- Mier2 (MIER family member 2)
- Mta2 (metastasis associated 1 family, member 2)
- Sirt5 (sirtuin 5)
- Sirt7 (sirtuin 7)
- Suds3 (SIN3A corepressor complex component SDS3)

GO term: protein lysine deacetylase activity
Catalysis of the reaction: Removal of an acetyl group from a lysine residue in a protein.
Identifier: GO:0033558
Synonyms: protein deacetylase activity
Parent terms: is a deacetylase activity; is a catalytic activity, acting on a protein
Child terms with annotated genes: histone deacetylase activity (23); tubulin deacetylase activity (2)
